congenital myasthenic syndrome 11
Homo sapiens, GenCC gene-disease validity submissions

Identifier: MONDO:0014588

Genes (1):
- RAPSN (receptor associated protein of the synapse): strong (autosomal recessive, Genomics England PanelApp); strong (autosomal recessive, Labcorp Genetics (formerly Invitae)) PMID:17686188 PMID:18179903; strong (autosomal recessive, PanelApp Australia) PMID:18179903 PMID:18252226; definitive (autosomal recessive, Natera)
